Phenotype: Broad proximal phalanges of the hand
Species: Homo sapiens
Database: Human Phenotype Ontology gene annotations
Description: Increased width of the proximal phalanges of the finger.
Identifier: HP:0009852
Synonyms: Broad innermost finger bones of the hand; Wide innermost finger bones of the hand
Parent terms: is a Broad phalanges of the hand; is a Abnormal proximal phalanx morphology of the hand
Child terms with annotated genes: Broad 1st metacarpal (1)

Genes with this phenotype in their diseases (2):
- COL10A1 (collagen type X alpha 1 chain): Metaphyseal chondrodysplasia, Schmid type (ORPHA:174, frequent)
- CDKL5 (cyclin dependent kinase like 5): CDKL5-deficiency disorder (ORPHA:505652, frequent)

Further genes annotated to more specific terms (1):
- GNAS (GNAS complex locus)
